# MEG3

Organism: Homo sapiens
Source: miEAA, miRTarBase mature

microRNAs (8):
hsa-miR-125a-5p hsa-miR-133a-3p hsa-miR-140-5p hsa-miR-181a-5p hsa-miR-181b-5p hsa-miR-181d-5p hsa-miR-664a-3p hsa-miR-770-5p
